positive regulation of angiogenesis
Homo sapiens, Harmonizome dataset GO Biological Process Annotations 2025

Any process that activates or increases angiogenesis. (Gene Ontology, GO_0045766)

Link: http://amigo.geneontology.org/amigo/term/GO:0045766
Set type: biological process
Association: gene-biological process associations from curated gene annotations
Measurement: association by literature curation

Genes (127):
- FLT1 (fms related receptor tyrosine kinase 1)
- EMC10 (ER membrane protein complex subunit 10)
- CD34 (CD34 molecule)
- RAPGEF3 (Rap guanine nucleotide exchange factor 3)
- DAND5 (DAN domain BMP antagonist family member 5)
- SASH1 (SAM and SH3 domain containing 1)
- ZC3H12A (zinc finger CCCH-type containing 12A)
- FOXC2 (forkhead box C2)
- IL1B (interleukin 1 beta)
- ITGA5 (integrin subunit alpha 5)
- MINDY4 (MINDY lysine 48 deubiquitinase 4)
- SIRT1 (sirtuin 1)
- APELA (apelin receptor early endogenous ligand)
- CCR3 (C-C motif chemokine receptor 3)
- VEGFA (vascular endothelial growth factor A)
- PIGU (phosphatidylinositol glycan anchor biosynthesis class U)
- CLIC3 (CLIC family member 3)
- HTN1 (histatin 1)
- EMILIN2 (elastin microfibril interfacer 2)
- ANGPT4 (angiopoietin 4)
- VASH2 (vasohibin 2)
- CD40 (CD40 molecule)
- TIE1 (tyrosine kinase with immunoglobulin like and EGF like domains 1)
- GDF2 (growth differentiation factor 2)
- PLCG1 (phospholipase C gamma 1)
- CHI3L1 (chitinase 3 like 1)
- BTG1 (BTG anti-proliferation factor 1)
- ANGPTL4 (angiopoietin like 4)
- PRKD1 (protein kinase D1)
- GRN (granulin precursor)
- APLNR (apelin receptor)
- FGF13 (fibroblast growth factor 13)
- SMAD1 (SMAD family member 1)
- TWIST1 (twist family bHLH transcription factor 1)
- NODAL (nodal growth differentiation factor)
- S100A1 (S100 calcium binding protein A1)
- ITGAX (integrin subunit alpha X)
- CLSTN1 (calsyntenin 1)
- SERPINE1 (serpin family E member 1)
- SMOC2 (SPARC related modular calcium binding 2)
- CXCL8 (C-X-C motif chemokine ligand 8)
- EMILIN1 (elastin microfibril interfacer 1)
- TEK (TEK receptor tyrosine kinase)
- RAMP2 (receptor activity modifying protein 2)
- LRG1 (leucine rich alpha-2-glycoprotein 1)
- ITGB1 (integrin subunit beta 1)
- HOOK2 (hook microtubule tethering protein 2)
- NTRK1 (neurotrophic receptor tyrosine kinase 1)
- RRAS (RAS related)
- PRKCA (protein kinase C alpha)
- GATA2 (GATA binding protein 2)
- HIPK2 (homeodomain interacting protein kinase 2)
- XBP1 (X-box binding protein 1)
- HIPK1 (homeodomain interacting protein kinase 1)
- ISL1 (ISL LIM homeobox 1)
- CXCR3 (C-X-C motif chemokine receptor 3)
- GATA4 (GATA binding protein 4)
- PDPK1 (3-phosphoinositide dependent protein kinase 1)
- HSPB1 (heat shock protein family B (small) member 1)
- AGGF1 (angiogenic factor with G-patch and FHA domains 1)
- RUNX1 (RUNX family transcription factor 1)
- ZNF304 (zinc finger protein 304)
- RTN4 (reticulon 4)
- TNFSF12 (TNF superfamily member 12)
- FUT1 (fucosyltransferase 1 (H blood group))
- IL1A (interleukin 1 alpha)
- THBS1 (thrombospondin 1)
- HMGA2 (high mobility group AT-hook 2)
- CHRFAM7A (CHRNA7 (exons 5-10) and FAM7A (exons A-E) fusion)
- CTNNB1 (catenin beta 1)
- NINJ1 (ninjurin 1)
- SPAM1 (sperm adhesion molecule 1)
- JAK1 (Janus kinase 1)
- HSPB6 (heat shock protein family B (small) member 6)
- PAK4 (p21 (RAC1) activated kinase 4)
- TNN (tenascin N)
- WNK1 (WNK lysine deficient protein kinase 1)
- PRKD2 (protein kinase D2)
- PTGIS (prostaglandin I2 synthase)
- VEGFB (vascular endothelial growth factor B)
- TMIGD2 (transmembrane and immunoglobulin domain containing 2)
- RLN2 (relaxin 2)
- MTDH (metadherin)
- DSG2 (desmoglein 2)
- ANXA3 (annexin A3)
- CYP1B1 (cytochrome P450 family 1 subfamily B member 1)
- HMOX1 (heme oxygenase 1)
- PKM (pyruvate kinase M1/2)
- NANOS3 (nanos C2HC-type zinc finger 3)
- PDCL3 (phosducin like 3)
- EPHA1 (EPH receptor A1)
- AGO2 (argonaute RISC catalytic component 2)
- PRKCB (protein kinase C beta)
- DLL1 (delta like canonical Notch ligand 1)
- GATA6 (GATA binding protein 6)
- SFRP2 (secreted frizzled related protein 2)
- KLF4 (KLF transcription factor 4)
- KDR (kinase insert domain receptor)
- ADM2 (adrenomedullin 2)
- F3 (coagulation factor III, tissue factor)
- PDCD6 (programmed cell death 6)
- CDH5 (cadherin 5)
- TJP1 (tight junction protein 1)
- FGF1 (fibroblast growth factor 1)
- ITGB8 (integrin subunit beta 8)
- RHOB (ras homolog family member B)
- ETS1 (ETS proto-oncogene 1, transcription factor)
- CTSH (cathepsin H)
- JMJD8 (jumonji domain containing 8)
- BMPER (BMP binding endothelial regulator)
- HIF1A (hypoxia inducible factor 1 subunit alpha)
- SIRT6 (sirtuin 6)
- PIK3R6 (phosphoinositide-3-kinase regulatory subunit 6)
- ADAM12 (ADAM metallopeptidase domain 12)
- BRCA1 (BRCA1 DNA repair associated)
- EMP2 (epithelial membrane protein 2)
- WNT5A (Wnt family member 5A)
- STIM1 (stromal interaction molecule 1)
- ECM1 (extracellular matrix protein 1)
- MDK (midkine)
- FGF18 (fibroblast growth factor 18)
- TGM2 (transglutaminase 2)
- SEMA5A (semaphorin 5A)
- SPHK1 (sphingosine kinase 1)
- JUP (junction plakoglobin)
- MYDGF (myeloid derived growth factor)
- ANGPTL3 (angiopoietin like 3)
